PD231258
Homo sapiens, Probes & Drugs

Targets (5):
- AMPC: biochemical pActivity 6.45
- CTDSP1 (CTD small phosphatase 1): biochemical pActivity 5.07
- KMT2A (lysine methyltransferase 2A): biochemical pActivity 4.55
- MEN1 (menin 1): biochemical pActivity 4.55
- POLB (DNA polymerase beta): biochemical pActivity 4.6
